Organism: Rattus norvegicus
Source: Rat Genome Database disease ontology annotations
Evidence codes: ISO sequence orthology

Genes annotated directly (10):
- Cxcl3 (C-X-C motif chemokine ligand 3): ISO PMID:33778054
- Il6 (interleukin 6): ISO PMID:33778054
- Mir21 (microRNA 21): ameliorates, ISO PMID:27448447
- Il17a (interleukin 17A): ISO PMID:33778054
- Lcn2 (lipocalin 2): ISO PMID:16153241
- Cxcl1 (C-X-C motif chemokine ligand 1): ISO PMID:33778054
- Irak3 (interleukin-1 receptor-associated kinase 3): severity, ISO PMID:25585690
- Ptpn11 (protein tyrosine phosphatase, non-receptor type 11): ISO PMID:27330052
- Il17f (interleukin 17F): ISO PMID:33778054
- Sting1 (stimulator of interferon response cGAMP interactor 1): ISO PMID:29421524

Further genes annotated to more specific terms (6):
Tap2, Mucl3, Muc5b, Mbl2, Fcgr2a, Muc5ac

Disease: Haemophilus Infections
Infections with bacteria of the genus HAEMOPHILUS.
Identifier: DOID:9000109
Synonyms: Haemophilus infection; Hemophilus infection; Hemophilus infections; primary Haemophilus infectious disease
Parent terms: is a Pasteurellaceae Infections
Child terms with annotated genes: haemophilus meningitis (1); Diffuse Panbronchiolitis (5)
